Organism: Rattus norvegicus
Source: Rat Genome Database, Mammalian Phenotype annotations

Genes whose perturbation gives this phenotype (2):
- Ano3 (anoctamin 3): PMID:23872594
- Gla (galactosidase, alpha): PMID:29563343

Phenotype: hyperresponsive to tactile stimuli
exaggerated reflex action normally induced by touch or pain
Identifier: MP:0002738
Synonyms: tactile hyperalgesia
Parent terms: is a abnormal response to tactile stimuli; is a hyperalgesia
